BENTAZEPAM
Homo sapiens, Probes & Drugs

Targets (24):
- GABRE (gamma-aminobutyric acid type A receptor subunit epsilon): positive allosteric modulator
- GABRA5 (gamma-aminobutyric acid type A receptor subunit alpha5): positive allosteric modulator
- HTR1A (5-hydroxytryptamine receptor 1A): biochemical pActivity 5.81
- GABRB2 (gamma-aminobutyric acid type A receptor subunit beta2): positive allosteric modulator
- GABRG3 (gamma-aminobutyric acid type A receptor subunit gamma3): positive allosteric modulator
- ADORA3 (adenosine A3 receptor): biochemical pActivity 4.84
- GABRG2 (gamma-aminobutyric acid type A receptor subunit gamma2): positive allosteric modulator
- GABRP (gamma-aminobutyric acid type A receptor subunit pi): positive allosteric modulator
- GABRA4 (gamma-aminobutyric acid type A receptor subunit alpha4): positive allosteric modulator
- GABRB3 (gamma-aminobutyric acid type A receptor subunit beta3): positive allosteric modulator
- GABRA3 (gamma-aminobutyric acid type A receptor subunit alpha3): positive allosteric modulator
- AR (androgen receptor): biochemical pActivity 5.91
- GABRD (gamma-aminobutyric acid type A receptor subunit delta): positive allosteric modulator
- PGR (progesterone receptor): biochemical pActivity 4.83
- ADRA1A (adrenoceptor alpha 1A): cellular pActivity 4.91
- GABRQ (gamma-aminobutyric acid type A receptor subunit theta): positive allosteric modulator
- GABRG1 (gamma-aminobutyric acid type A receptor subunit gamma1): positive allosteric modulator
- GABRA2 (gamma-aminobutyric acid type A receptor subunit alpha2): positive allosteric modulator
- GABRA1 (gamma-aminobutyric acid type A receptor subunit alpha1): positive allosteric modulator
- GABRB1 (gamma-aminobutyric acid type A receptor subunit beta1): positive allosteric modulator
- PDE4A (phosphodiesterase 4A): biochemical pActivity 4.8
- FTL (ferritin light chain): biochemical pActivity 4.5
- ADRA2A (adrenoceptor alpha 2A): biochemical pActivity 4.62
- GABRA6 (gamma-aminobutyric acid type A receptor subunit alpha6): positive allosteric modulator
